Organism: Mus musculus
Source: PathWhiz, Enrichment Map gene sets
Note: members projected from human orthologs

Genes (28):
Akr1c18, Alox12, Alox12b, Alox15, Alox5, Alox8, Cbr1, Cyp2b10, Cyp2c65, Cyp2e1, Cyp2j6, Cyp2u1, Cyp4a32, Cyp4f15, Cyp4f17, Cyp4f18, Ephx2, Ggt1, Gpx1, Lta4h, Ltc4s, Prxl2b, Ptgds, Ptges, Ptgis,
Ptgs1, Ptgs2, Tbxas1

Pathway: Tiaprofenic Acid Action Pathway
Identifier: PW000682
